# GOBP_NEUTROPHIL_ACTIVATION_INVOLVED_IN_IMMUNE_RESPONSE

Organism: Homo sapiens
Source: MSigDB 2026.2.Hs, GO biological process

neutrophil activation involved in immune response

Members (14):
ANXA3, CD177, DNASE1, DNASE1L3, FCER1G, ITGAM, ITGB2, LILRA2, SPI1, STXBP2, STXBP3, SYK, TYROBP, VAMP7

Exact source: GO:0002283
